Organism: Macaca mulatta
Source: Gene Ontology annotations
Aspect: biological process
Evidence codes: IEA electronic annotation

Genes annotated directly: involved in, IEA (9):
NUP153, NUP205, NUP107, NUP98, FXR1, NUP93, RTN4, NDC1, AHCTF1

GO term: nuclear pore complex assembly
The aggregation, arrangement and bonding together of a set of components to form a nuclear pore complex.
Identifier: GO:0051292
Synonyms: NPC assembly; nuclear pore assembly; nuclear pore biogenesis; nuclear pore biosynthesis; nuclear pore complex biogenesis; nuclear pore complex biosynthesis
Parent terms: is a nuclear pore organization; is a pore complex assembly
